# cellular response to oxidative stress

Organism: Candidozyma auris
Source: Gene Ontology annotations
Aspect: biological process
Evidence codes: IEA electronic annotation

Any process that results in a change in state or activity of a cell (in terms of movement, secretion, enzyme production, gene expression, etc.) as a result of oxidative stress, a state often resulting from exposure to high levels of reactive oxygen species, e.g. superoxide anions, hydrogen peroxide (H2O2), and hydroxyl radicals.

Genes annotated directly: acts upstream of or within, IEA (8):
B9J08_000658, B9J08_001227, B9J08_002143, B9J08_003721, B9J08_004369, B9J08_004518, B9J08_004642, CJI97_002660

Further genes annotated to more specific terms (10):
- B9J08_000528
- B9J08_000543
- B9J08_000645
- B9J08_001090
- B9J08_002298
- B9J08_002920
- B9J08_003442
- B9J08_003819
- B9J08_003869
- CJI97_001516

Identifier: GO:0034599
Parent terms: is a response to oxidative stress; is a cellular response to chemical stress
Child terms with annotated genes: cellular response to reactive oxygen species (10)
